Gene list: Golgi to lysosome transport
Species: Homo sapiens
Database: Harmonizome dataset GO Biological Process Annotations 2023
Description: The directed movement of substances from the Golgi to lysosomes. (Gene Ontology, GO_0090160)
Link: http://amigo.geneontology.org/amigo/term/GO_0090160
Set type: biological process
Association: gene-biological process associations from curated gene annotations
Measurement: association by literature curation

Genes (12):
- ANKFY1 (ankyrin repeat and FYVE domain containing 1)
- RBSN (rabenosyn, RAB effector)
- AP4M1 (adaptor related protein complex 4 subunit mu 1)
- LAPTM5 (lysosomal protein transmembrane 5)
- CLN3 (CLN3 lysosomal/endosomal transmembrane protein, battenin)
- EHD3 (EH domain containing 3)
- SORT1 (sortilin 1)
- AP1G1 (adaptor related protein complex 1 subunit gamma 1)
- ASB15 (ankyrin repeat and SOCS box containing 15)
- CCDC91 (coiled-coil domain containing 91)
- LAMP1 (lysosome associated membrane protein 1)
- GAK (cyclin G associated kinase)
